visceral fat
Danio rerio, ZFIN single-gene phenotypes, by affected structure or process

Adipose tissue on the surface of the organs within the pleuroperitoneal cavity. Visceral adipocytes were observed posterior to the swim bladder and lining the visceral cavity.

Identifier: ZFA:0005759
Parent terms: is a adipose tissue; part of pleuroperitoneal region
Aspect: zebrafish anatomy

Genes whose perturbation gives this phenotype (11):
- plxnd1 (plexin D1): (lipid droplet increased amount) plxnd1<fov01b/fov01b>; y1Tg (EKW) ZDB-PUB-150402-1; (lipid droplet morphology) plxnd1<fov01b/fov01b>; y1Tg (EKW) ZDB-PUB-150402-1; (cell population proliferation increased process quality) plxnd1<fov01b/fov01b>; y1Tg (EKW) ZDB-PUB-150402-1; 2 more
- scd (stearoyl-CoA desaturase (delta-9-desaturase)): (increased amount) scd<zf3016/zf3016> (AB) ZDB-PUB-220308-14; (increased volume) scd<zf3016/zf3016> (AB) ZDB-PUB-220308-14; (decreased amount) scd<zf3016/zf3016> (AB) ZDB-PUB-220308-14
- ar (androgen receptor): (increased amount) ar<ihb1225/ihb1225> (AB) ZDB-PUB-180601-5
- fstl1a (follistatin like 1a): (decreased amount) fstl1a<zf4105/zf4105> ZDB-PUB-241208-18
- lepb (leptin b): (increased amount) lepb<ibl54/ibl54> (AB/TL) ZDB-PUB-230415-52
- pparg (peroxisome proliferator-activated receptor gamma): (decreased amount) pparg<ecn6/ecn6> (AB) ZDB-PUB-220419-9
- tmem18 (transmembrane protein 18): (fat cell decreased amount) AB + MO1-tmem18 ZDB-PUB-201022-14
- cyp2r1 (cytochrome P450 family 2 subfamily R member 1): (mitochondrion decreased amount) cyp2r1<ihb153/ihb153> ZDB-PUB-170518-1; (increased amount) cyp2r1<ihb153/ihb153> ZDB-PUB-170518-1; (decreased amount) cyp2r1<ihb153/ihb153> ZDB-PUB-170518-1; 3 more
- insrb (insulin receptor b): (increased amount) insrb<ihb358/ihb358> ZDB-PUB-180120-11
- mtch2 (mitochondrial carrier homolog 2): (fat cell decreased amount) AB + MO1-mtch2 ZDB-PUB-160729-2; (fat cell decreased amount) AB + MO2-mtch2 ZDB-PUB-160729-2
- tesmin (testis expressed metallothionein like protein): (increased amount) tesmin<zf3606/zf3606> (AB) ZDB-PUB-220317-5
